Organism: Aspergillus nidulans FGSC A4
Source: Gene Ontology annotations
Aspect: molecular function
Evidence codes: IEA electronic annotation; ISS sequence or structural similarity

Genes annotated directly (1):
- niaD (nitrate reductase niaD): enables, IEA; ISS

Genes annotated directly: enables, IEA (7):
- ANIA_03942 (MOSC domain-containing protein)
- ANIA_06729 (MOSC domain protein)
- ANIA_08058 (putative sulfite oxidase)
- ANIA_08449 (putative nitrate reductase)
- ANIA_09307 (MOSC domain-containing protein)
- ANIA_10746 (MOSC domain protein)
- hxB (protein hxB)

GO term: molybdenum ion binding
Binding to a molybdenum ion (Mo).
Identifier: GO:0030151
Synonyms: Mo ion binding; molybdenum binding
Parent terms: is a transition metal ion binding
